Armcx6
Mus musculus, miEAA, miRTarBase mature

microRNAs (8):
mmu-miR-195a-5p mmu-miR-497a-5p mmu-miR-1907 mmu-miR-322-5p mmu-miR-1906 mmu-miR-15a-5p mmu-miR-16-5p mmu-miR-15b-5p
